Set: MP_THICK_EPIDERMIS_STRATUM_SPINOSUM
Species: Mus musculus
Database: MSigDB 2026.2.Mm, Mammalian Phenotype Ontology
Description: increased thickness of the stratum spinosum; the polyhedral cell layer
Exact source: MP:0009474

Members (5):
Nipal4, Dsg3, Grhl3, Trp63, Sgpp1
